# cholinesterase activity (GO:0004104)

Organism: Mus musculus
Source: miEAA, GO Annotations indirect mature

microRNAs (5):
- mmu-miR-132-3p
- mmu-miR-15a-5p
- mmu-miR-335-3p
- mmu-miR-34b-5p
- mmu-miR-9-5p
